# Prenatal death

Organism: Homo sapiens
Source: Human Phenotype Ontology gene annotations

Death of a fetus in the uterus.

Genes with this phenotype in their diseases (1):
- NUP88 (nucleoporin 88): fetal akinesia deformation sequence 4 (OMIM:618393, 2/3)

Further genes annotated to more specific terms (67):
- DNM2 (dynamin 2)
- ALPL (alkaline phosphatase, biomineralization associated)
- PLXND1 (plexin D1)
- THPO (thrombopoietin)
- RYR1 (ryanodine receptor 1)
- MEG3 (maternally expressed 3)
- RHCE (Rh blood group CcEe antigens)
- HOXA13 (homeobox A13)
- HYLS1 (HYLS1 centriolar and ciliogenesis associated)
- RMND1 (required for meiotic nuclear division 1 homolog)
- TRIP11 (thyroid hormone receptor interactor 11)
- GDF5 (growth differentiation factor 5)
- COL2A1 (collagen type II alpha 1 chain)
- RNU4ATAC (RNA, U4atac small nuclear)
- MTMR14 (myotubularin related protein 14)
- FLNB (filamin B)
- NEK8 (NIMA related kinase 8)
- CENPF (centromere protein F)
- SLC26A2 (solute carrier family 26 member 2)
- PLIN1 (perilipin 1)
- PITX1 (paired like homeodomain 1)
- MYF6 (myogenic factor 6)
- RTL1 (retrotransposon Gag like 1)
- REC114 (REC114 meiotic recombination protein)
- PTH1R (parathyroid hormone 1 receptor)
- ALB (albumin)
- LGI4 (leucine rich repeat LGI family member 4)
- CLN8 (CLN8 transmembrane ER and ERGIC protein)
- NLRP7 (NLR family pyrin domain containing 7)
- SLC35D1 (solute carrier family 35 member D1)
- RAD51C (RAD51 paralog C)
- RHAG (Rh associated glycoprotein)
- PHGDH (phosphoglycerate dehydrogenase)
- FCGR3B (Fc gamma receptor IIIb)
- SERPINC1 (serpin family C member 1)
- NSDHL (NAD(P) dependent 3-beta-hydroxysteroid dehydrogenase NSDHL)
- SERPINE1 (serpin family E member 1)
- RHD (Rh blood group D antigen)
- DLK1 (delta like non-canonical Notch ligand 1)
- WT1 (WT1 transcription factor)
- POR (cytochrome p450 oxidoreductase)
- HSPG2 (heparan sulfate proteoglycan 2)
- BIN1 (bridging integrator 1)
- MPL (MPL proto-oncogene, thrombopoietin receptor)
- ESCO2 (establishment of sister chromatid cohesion N-acetyltransferase 2)
- FGB (fibrinogen beta chain)
- GRIP1 (glutamate receptor interacting protein 1)
- IL6ST (interleukin 6 cytokine family signal transducer)
- LBR (lamin B receptor)
- OSTM1 (osteoclastogenesis associated transmembrane protein 1)
- HBB (hemoglobin subunit beta)
- FGG (fibrinogen gamma chain)
- JAK2 (Janus kinase 2)
- FGA (fibrinogen alpha chain)
- XIST (X inactive specific transcript)
- FLNA (filamin A)
- GBA1 (glucosylceramidase beta 1)
- NSD2 (nuclear receptor binding SET domain protein 2)
- WRN (WRN RecQ like helicase)
- CEP120 (centrosomal protein 120)
- COL11A1 (collagen type XI alpha 1 chain)
- ENG (endoglin)
- CEP55 (centrosomal protein 55)
- CALCRL (calcitonin receptor like receptor)
- MUSK (muscle associated receptor tyrosine kinase)
- ZMPSTE24 (zinc metallopeptidase STE24)
- MGP (matrix Gla protein)

Identifier: HP:0034241
Synonyms: Death before birth; Intrauterine death
Parent terms: is a Age of death
Child terms with annotated genes: Stillbirth (32); Miscarriage (35)
